Transcription factor: ZNF879 (zinc finger protein 879)
Species: Homo sapiens
Database: ChEA3 tissue library, breast
Content: genes co-expressed with the factor in samples of this tissue

Co-expressed genes (300):
BCAS2P3, TBC1D3JP, SOCS5P4, H2AB1, RP11-677M14.6, MTND3P17, SSX9P, ARL2BPP2, RPL7AP72, OR7E160P, ZNF114P1, RP5-1118D24.2, RP11-481A20.8, OR52B4, GNG5P3, RP11-335E8.1, RP11-274M17.2, MED15P4, MTCO2P17, UQCRFS1P3, RP11-432M8.3, MTND2P11, RP11-376N17.4, IGLJCOR18, CTC-344H19.6,
CNN2P12, RARRES2P3, RPS2P39, RP11-593F5.1, MTCO3P17, RP11-323A7.1, ANKRD20A18P, RP11-1137G4.5, BCOR, RP4-592A1.4, RP4-592A1.2, RP11-795A2.2, SSX7, TRGV6, MT3, RPL7AP12, RP4-778K6.1, OR14J1, RP11-288E14.2, RP13-93L13.1, HAPLN4, TAS2R39, RPL23AP96, OR7E161P, MTND4LP17,
TRAV24, ZSWIM5P1, CTB-186H2.2, MTND4LP2, IL36G, CTB-14A14.2, KB-1572G7.5, OR4F6, DCANP1, GOLGA6L3P, AC017079.4, VDAC2P4, GOLGA6L4, RP11-432M8.16, SOX5P1, TRAV25, MOGAT1, MTCO1P54, MTND1P36, HLA-U, YWHAEP7, OR7E89P, TBC1D3P1, NAMPTP2, RP11-241I20.4,
RAF1P1, AC011233.2, OR1S1, ZNF74, C1orf146, ZBED1P1, RND2, RP11-88E18.1, MTATP6P17, FGD5P1, PRR35, DBET, RPEP6, AC016991.1, CTC-571O20.1, RP1-300I2.2, METTL24, FAM166AP3, MED15P8, RP11-677M14.5, UBE2Q2P6, RBPJP5, OR2T33, AC011431.1, LSM3P5,
SNX18P2, AC098614.1, WASF5P, MTND1P29, RPL23AP20, PLA2G12AP2, OR5AC1, CTD-2302E22.1, CTB-50E14.5, SLC18A3, OACYLP, WEE2, KRTAP19-8, TMEM207, RP11-72K17.1, TET1P1, ALG1L11P, RP11-760D2.4, RP11-341D18.5, FAM174A, RP11-467I20.4, DPY19L1P1, RP11-56M3.1, SPDYE2B, OR2B4P,
RP11-7F18.1, RP11-432M8.2, FAM24A, AC243790.1, RP11-466C23.5, H2AC3P, PDCD5P2, RPL13P6, ARHGAP42P3, VN1R48P, SFTPA2, ELSPBP1, BSNDP1, RP11-510M2.4, KRTAP1-3, DUX4L31, RP4-607J2.1, KRT76, HSD3B2, AP000648.6, RPL31P56, OR52Q1P, HNRNPA1P5, BTF3P8, RP11-822E23.3,
SLC29A4P2, SLC16A13, ARID3B, TAS2R2, AC002486.3, RP11-754I20.3, MTND2P26, YWHAQP5, FTOP1, CTD-2666L21.3, RP11-232D9.2, SLC25A5P3, QTRT2, OR7E87P, DUX4L33, VDAC1P9, CHAT, ST8SIA4, RP11-864I4.1, RP4-682E18.1, BEND7P1, AC009237.10, RP11-97I14.1, DGKD, RP11-680G24.4,
IL22RA2, KCNS1, FOXD4L4, DUOX2, RP4-803A2.2, C16orf82, PIP5K1P1, MILR1, GGT4P, GS1-114I9.3, RPS3AP17, DRICH1, RP11-3K16.1, KRTAP10-8, ZNF180, MAN1A2P1, FAM216A, RNF5, BCL2L11, AL662852.1, AL929561.1, BX248413.1, CR388407.1, CR547123.1, CR933783.1,
PCMTD1P1, BICDL1, TIFAB, RP11-1137G4.4, ZNF7, BRD9P2, NCF1, CTD-2233C11.3, OR7E117P, GEMIN8P2, RPS2P55, RP11-597M17.3, GOLGA6L9, CDH9, C9orf50, NETO1, MTND5P15, C10orf105, TM4SF19, RP11-424E7.6, TFDP2, OR52N1, TAS1R1, ATCAY, DYNC1I2P1,
OR1F2P, CTB-60B18.10, CORO2A, MYH13, RP3-509I19.6, SVOP, DBIL5P, RPS23P3, UBE2CP2, RP11-218F4.2, NCF1B, RP11-710M11.1, NUTM2F, AGXT2, PPP1R26P4, RP5-984P4.1, RPS26P45, RHOC, AC008155.1, YBX1P1, MDGA1, SMURF2P1, CTD-2501B8.5, DDX6P1, SLC16A11,
ENHO, DNM1P46, AC006335.2, NUP155, MED10, SUPT3H, RPL13P, SLC5A7, FAM236A, TMEM203, DUX4L16, RP11-767C6.1, BSNDP2, ZSWIM5P2, SUMO2P2, RP11-435I10.4, RP11-483E23.2, ALOX12B, PSG3, VWA3A, NUDT19, DDIAS, GPRC5D, METTL8P1, CTD-2245F17.3,
RPS27AP1, GARIN1A, RP11-19G24.2, ATP12A, MTMR8, RP11-349G13.3, RP11-347H15.5, RP11-195C7.2, HLA-C, OR13I1P, OR52W1, EVX2, CRX, CERK, IPCEF1, OR4E2, SLC25A5P6, SH2D2A, SYT3, CHRNA4, TMEM210, EEF1GP2, RP11-436H11.1, DLEU7, MTCO1P8
